Organism: Homo sapiens
Source: DisGeNET, all sources
Class: Disease or Syndrome

Score below 0.1, mostly text-mined (7):
- SOD1 (superoxide dismutase 1)
- ARG1 (arginase 1)
- MBP (myelin basic protein)
- MAP3K5 (mitogen-activated protein kinase kinase kinase 5)
- XBP1 (X-box binding protein 1)
- OLIG2 (oligodendrocyte transcription factor 2)
- ZBTB11 (zinc finger and BTB domain containing 11)

Disease: Degenerative myelopathy
UMLS: C0270780
